# Noc2p-Noc3p complex

Organism: Rattus norvegicus
Source: Gene Ontology annotations
Aspect: cellular component
Evidence codes: IBA biological aspect of ancestor

A heterodimer associated with 66S preribosomes; predominantly nucleoplasmic, but also locates to the nucleolus; involved in ribosomal large subunit biogenesis.

Genes annotated directly (1):
- Noc2l (NOC2-like nucleolar associated transcriptional repressor): part of, IBA

Identifier: GO:0030691
Parent terms: is a Noc complex; part of preribosome, large subunit precursor
